Organism: Homo sapiens
Source: DisGeNET, all sources
Class: Finding

Score 0.1 to 0.3 (319):
AARS1 ACTA1 ACTN4 ADD3 ALAS2 APC ASAH1 ATP6V1A ATP6AP1 KIF1A B2M BCS1L CA5A CAV1 CD3E CD3G CD27 CD70 CHRNA1 CHRNE CLCN2 CLTC COL4A1 COL4A2 COL6A1
COL6A2 COL6A3 CREBBP DAG1 CFD DHFR DLD DPAGT1 EGR2 EHHADH EIF2S3 EP300 EPHB4 ERCC1 ERCC5 EYA1 F2 F7 F10 FKTN FGF12 FGFR2 FOXE3 GABRB2 GATA1
GCH1 GFPT1 GLE1 GLI2 GLI3 GM2A GNAS GRIA4 GRIN2A GRIN2B GUCY1A1 GYG1 HARS1 HSD11B2 IARS1 KCNA1 KCNMA1 KIF5C KIF11 KRT5 KRT14 KRT81 KRT83 KRT86 LAMA2
LAMB1 LMNA MARS1 MCM2 MITF MPZ MRE11 MT-TC MT-CO1 MT-CO2 MT-CO3 MT-CYB MT-ND1 MT-ND5 MT-ND6 MT-TF MT-TK MT-TL1 MT-TQ MT-TS1 MT-TS2 MT-TV MT-TW MYH2 MYH7
NDUFA1 NDUFS8 NEFH NEFL NEUROD2 NF2 NFKB1 NFKB2 TNFRSF11B PAFAH1B1 PAK3 PARN PAX2 PAX3 PBX1 PEX10 PFKM PIGA PIGH PITX2 PMP22 POLG PROC PRPS1 PSAP
PTCH1 PTPRO PURA PEX2 QDPR RARS1 RPS29 RYR1 SCN1A SCN2A SCN4A SCN9A SCNN1A SGCA SHH SIX1 SIX3 SLC2A1 SLC3A1 SLC5A2 SLC10A2 SMARCB1 SPAST SPR SPTAN1
STAT2 STIM1 STXBP1 SURF1 VAMP1 TAF13 TBCD TH TK2 TPM2 TPM3 TTN TUBB2A TUBG1 TWIST1 VCP VEGFC VWF NPHS2 BRPF1 PDHX NRIP1 LZTR1 NAA10 GFI1B
DEGS1 PTCH2 GPAA1 CD164 MPDZ TNFRSF11A DPM1 SGPL1 CACNA2D2 PLAA GRHPR MYOT MATR3 FIG4 MFN2 KIF14 DNM1L ATP6AP2 SF3B4 KLHL41 TUBB3 TUBB4A ZBTB18 POMT1 RBCK1
FARS2 EBP GJB6 CLPX AFG3L2 CIT SLC7A9 POLG2 CNKSR2 MAPKBP1 SETX CIC MAPK8IP3 GANAB RHOBTB2 BICD2 EXOSC2 PIGN SAMHD1 TENM4 BBS9 GMPPB POMT2 SH3KBP1 CDON
FOXP3 EXOSC3 ATL1 MRPS7 TRNT1 MECR NDUFAF1 GP6 SPG21 MBTPS2 MPC1 SUFU WWOX RTEL1 ADA2 TMEM106B GTPBP2 TRIT1 RMND1 DARS2 VPS13D SLC30A10 AGK HDAC8 KCNQ5
PRDM8 COQ8A RARS2 PNPLA2 NUP107 SELENON TBC1D24 PRX TRPV4 BACH2 SLC5A7 ALX4 BCORL1 IFIH1 REEP1 MRPL44 FKRP SLC52A2 RNASEH2B ROGDI PPCS CSPP1 DHDDS FBXO11 NUBPL
WDR26 FBXO38 C19orf12 ARL6 TMEM126A SLX4 MEGF10 TUBB6 HYCC1 GTPBP3 HAVCR2 ORAI1 SERAC1 SLC25A46 MTRFR TBCK PIGS STX1B CYP2U1 NLRP3 SLC25A26 TSEN15 ANTXR2 SFXN4 NIPA1
METTL23 CANT1 NDUFAF6 HGSNAT PTCHD1 DZIP1L IBA57 ANO5 SAMD9L CFAP53 PHACTR1 SLC17A8 KANSL1 LAMA1 STING1 TUBB2B AGRN GDF6 SNORD118

Disease: Variable expressivity
UMLS: C1861403
